# cytolytic granule membrane

Organism: Rattus norvegicus
Source: Gene Ontology annotations
Aspect: cellular component
Evidence codes: IEA electronic annotation; ISO sequence orthology; ISS sequence or structural similarity

The lipid bilayer surrounding the cytolytic granule.

Genes annotated directly (5):
- Stxbp2 (syntaxin binding protein 2): is active in, ISO | located in, IEA
- Lamp1 (lysosome associated membrane protein 1): located in, ISS; IEA; ISO
- Arl8b (ARF like GTPase 8B): located in, ISS; IEA; ISO
- Nkg7 (natural killer cell granule protein 7): located in, IEA; ISO
- Kif5b (kinesin family member 5B): located in, ISS; IEA; ISO

Identifier: GO:0101004
Parent terms: is a lysosomal membrane; part of cytolytic granule
